Gene list: transportin
Species: Homo sapiens
Database: Harmonizome dataset GeneRIF Biological Term Annotations
Set type: biological term
Association: gene-biological term associations from literature-supported statements describing functions of genes
Measurement: association by literature curation

Genes (11):
HNRNPF, MDFIC, ELAVL1, TNPO3, PABPN1, TNPO2, KPNA2, CD44, TNPO1, HNRNPH1, ADAR
